Phenotype: type Ib motor neuron
Species: Drosophila melanogaster
Database: FlyBase phenotype annotations (phenotypic class, or the anatomical structure affected)
Description: Any motor neuron (FBbt:00005123) that is synapsed via type Ib bouton to some muscle cell (FBbt:00005074).
Identifier: FBbt:00007679
Parent terms: is a motor neuron
Child terms with annotated genes: larval DA1 motor neuron (35); larval VO2 motor neuron (11); larval VL3/4 motor neuron (22); larval VO1 motor neuron (4); larval DA2 motor neuron (2); larval A1-7-innervating VL3/4 motor neuron (3); larval DO1 motor neuron (2); larval DO2 motor neuron (2); larval DA3 motor neuron (2); larval LL1 motor neuron (3)

Genes whose perturbation gives this phenotype (3):
- Ank2 (Ankyrin 2): Ank2<XLΔ> (larval stage) PMID:25800091
- GluRIIA (Glutamate receptor IIA): GluRIIA<PV3> (larval stage) PMID:37436892
- GluRIIB (Glutamate receptor IIB): GluRIIB<SP5> (larval stage) PMID:37436892

Further genes annotated to more specific terms (59):
- Ace (Acetylcholine esterase)
- Adar (Adenosine deaminase acting on RNA)
- beta-Spec (beta Spectrin)
- cas (castor)
- ChAT (Choline acetyltransferase)
- comm (commissureless)
- Con (Connectin)
- Cph (Chronophage)
- CycA (Cyclin A)
- D (Dichaete)
- DAAM (Dishevelled Associated Activator of Morphogenesis)
- Delta (delta)
- dnc (dunce)
- dock (dreadlocks)
- Eaat1 (Excitatory amino acid transporter 1)
- eve (even skipped)
- fand (fandango)
- Fas2 (Fasciclin 2)
- Fas3 (Fasciclin 3)
- fra (frazzled)
- futsch (futsch)
- gcm (glial cells missing)
- gsb (gooseberry)
- gsb-n (gooseberry-neuro)
- gui (guillotined)
- hb (hunchback)
- if (inflated)
- insc (inscuteable)
- jus (julius seizure)
- ko (knockout)
- Kr (Kruppel)
- lbm (late bloomer)
- mam (mastermind)
- mas (masquerade)
- mid (midline)
- mir-8 (mir-8 stem loop)
- N (Notch)
- Nrg (Neuroglian)
- nub (nubbin)
- numb (numb)
- Pak (p21-activated kinase)
- Ppt1 (Palmitoyl-protein thioesterase 1)
- pros (prospero)
- Ptp52F (Protein tyrosine phosphatase 52F)
- pum (pumilio)
- Rca1 (Regulator of cyclin A1)
- rho (rhomboid)
- Rho1 (Rho1)
- robo1 (roundabout 1)
- Sema2a (Semaphorin 2a)
- shot (short stop)
- side (sidestep)
- sli (slit)
- SoxN (SoxNeuro)
- spdo (sanpodo)
- stg (string)
- Tl (Toll)
- trio (trio)
- vnd (ventral nervous system defective)
